# autosomal recessive congenital ichthyosis

Organism: Caenorhabditis elegans
Source: Alliance of Genome Resources disease annotations
Evidence codes: IEA electronic annotation

An ichthyosis that is characterized by autosomal recessive inheritance and abnormal skin scaling over the whole body due to a defect in keratinization.

Associated genes (2):
- ced-3 (Cell death protein 3 subunit p17): implicated via orthology, IEA based on CASP14 (Hsa)
- xpd-1 (General transcription and DNA repair factor IIH helicase subunit XPD): implicated via orthology, IEA based on ERCC2 (Hsa)

Further genes annotated to more specific terms (24):
piga-1, hsd-1, gba-3, gba-4, cpi-1, hyl-2, K08B4.7, hyl-1, dhs-16, gba-1, abhd-5.1, atgl-1, abhd-5.2, drd-5, nipa-1, gba-2, lipl-3, lid-1, ssu-1, cpi-2, dhs-2, try-1, abt-2, dhs-20

Identifier: DOID:0060655
Synonyms: alligator skin; ARCI; congenital ichthyosiform erythroderma; congenital ichthyosiform erythroderma, dry type; congenital ichthyosiform erythrodermas; congenital ichthyosiform erythroderma, wet type
Parent terms: is a autosomal recessive disease; is a physical disorder; is a ichthyosis; is a Genetic Skin Diseases
Child terms with annotated genes: Netherton syndrome (4); Chanarin-Dorfman syndrome (4); autosomal recessive congenital ichthyosis 1 (4); autosomal recessive congenital ichthyosis 4A (1); autosomal recessive congenital ichthyosis 4B (6); autosomal recessive congenital ichthyosis 6 (1); autosomal recessive congenital ichthyosis 8 (1); autosomal recessive congenital ichthyosis 9 (2); autosomal recessive congenital ichthyosis 10 (1); autosomal recessive congenital ichthyosis 13 (4); autosomal recessive congenital ichthyosis 14 (1); CHILD syndrome (1)
